Migraine with Aura
Homo sapiens, Harmonizome dataset HuGE Navigator Gene-Phenotype Associations

A migraine characterized by migraine headache which is preceded or accompanied by a transient focal neurological phenomenon. (Human Disease Ontology, DOID_10024)

Set type: phenotype
Association: gene-phenotype associations by automated GWAS curation
Measurement: genetic association by text-mining

Genes (63):
ACE ADORA2A APOE ATP1A2 CACNA1A CACNA1E CASZ1 COMT CTLA4 DBH DRD1 DRD2 DRD3 DRD5 EDNRA EDNRB ESR1 F2 F5 FASLG GABRA5 GABRE GABRQ HLA-DQB1 HLA-DRB1
HTR1B HTR1D HTR2A HTR2C IL1A IL6 INSR KCNJ10 KCNJ9 LDLR LTA MMP2 MTHFD1 MTHFR MTR MTRR NNMT NOS3 OPRM1 PRRT2 SHMT1 SLC6A3 SLC6A4 TNF TRPA1
TRPC1 TRPC3 TRPC4 TRPC5 TRPM4 TRPM6 TRPM7 TRPM8 TRPV1 TRPV2 TRPV3 TRPV4 TYMS
